# Gsk3b

Organism: Mus musculus
Source: miEAA, miRTarBase mature

microRNAs (15):
mmu-miR-1192 mmu-miR-155-5p mmu-miR-205-5p mmu-miR-329-3p mmu-miR-344-3p mmu-miR-362-3p mmu-miR-466f-3p mmu-miR-466m-3p mmu-miR-466o-3p mmu-miR-466q mmu-miR-467f mmu-miR-495-3p mmu-miR-669c-3p mmu-miR-669f-3p mmu-miR-709
